Organism: Rattus norvegicus
Source: Alliance of Genome Resources disease annotations
Evidence codes: IEA electronic annotation

Associated genes (1):
- Afg3l2 (AFG3 like matrix AAA peptidase subunit 2): implicated via orthology, IEA based on AFG3L2 (Hsa)

Disease: spastic ataxia 5
A spastic ataxia that is characterized by early onset of cerebellar ataxia, spasticity, oculomotor apraxia, dystonia and myoclonic epilepsy, has material basis in homozygous mutation in the AFG3L2 gene on chromosome 18p11.
Identifier: DOID:0050944
Synonyms: early-onset spastic ataxia-myoclonic epilepsy-neuropathy syndrome; spastic ataxia 5, autosomal recessive; SPAX5
Parent terms: is a autosomal recessive disease; is a spastic ataxia
